GO term: PeBoW complex
Species: Sus scrofa
Database: Gene Ontology annotations
Description: A protein complex that is involved in coordinating ribosome biogenesis with cell cycle progression. In human, it is composed of Pes1, Bop1, and WDR12; in Saccharomyces the proteins are known as Nop7p, Erb1 and Ytm1 respectively.
Identifier: GO:0070545
Parent terms: is a nuclear protein-containing complex; part of nucleolus; part of 90S preribosome
Aspect: cellular component
Evidence codes: IBA biological aspect of ancestor; IEA electronic annotation

Genes annotated directly (3):
- BOP1 (BOP1 ribosomal biogenesis factor): part of, IBA; IEA
- PES1 (pescadillo ribosomal biogenesis factor 1): part of, IBA; IEA
- WDR12 (WD repeat domain 12): part of, IBA; IEA
